malignant hypertension
Homo sapiens, Harmonizome dataset DISEASES Text-mining Gene-Disease Association Evidence Scores

Set type: disease
Association: gene-disease associations from automated text-mining of biomedical literature
Measurement: association by text-mining

Genes (55):
- REN (renin)
- ACE (angiotensin I converting enzyme)
- CYP1A1 (cytochrome P450 family 1 subfamily A member 1)
- AGT (angiotensinogen)
- EDNRA (endothelin receptor type A)
- ADAMTS13 (ADAM metallopeptidase with thrombospondin type 1 motif 13)
- AGTR1 (angiotensin II receptor type 1)
- RAMP3 (receptor activity modifying protein 3)
- ADM (adrenomedullin)
- EPHX2 (epoxide hydrolase 2)
- NPPB (natriuretic peptide B)
- AVP (arginine vasopressin)
- HTN1 (histatin 1)
- LRRC25 (leucine rich repeat containing 25)
- NPPA (natriuretic peptide A)
- CYP11B2 (cytochrome P450 family 11 subfamily B member 2)
- WAC (WW domain containing adaptor with coiled-coil)
- HTN3 (histatin 3)
- ATP6AP2 (ATPase H+ transporting accessory protein 2)
- IK (IK cytokine)
- NR3C2 (nuclear receptor subfamily 3 group C member 2)
- EDNRB (endothelin receptor type B)
- AFM (afamin)
- EDN1 (endothelin 1)
- RCHY1 (ring finger and CHY zinc finger domain containing 1)
- VWF (von Willebrand factor)
- MMACHC (metabolism of cobalamin associated C)
- CD79A (CD79a molecule)
- FBXL20 (F-box and leucine rich repeat protein 20)
- PLD2 (phospholipase D2)
- EDN2 (endothelin 2)
- RAMP2 (receptor activity modifying protein 2)
- KNG1 (kininogen 1)
- IRX2-DT (IRX2 divergent transcript)
- PDGFA (platelet derived growth factor subunit A)
- CFH (complement factor H)
- FGD1 (FYVE, RhoGEF and PH domain containing 1)
- IGLL5 (immunoglobulin lambda like polypeptide 5)
- TRPC3 (transient receptor potential cation channel subfamily C member 3)
- C5 (complement C5)
- EED (embryonic ectoderm development)
- CALCRL (calcitonin receptor like receptor)
- HLA-A (major histocompatibility complex, class I, A)
- HBD (hemoglobin subunit delta)
- KIR2DL3 (killer cell immunoglobulin like receptor, two Ig domains and long cytoplasmic tail 3)
- POMC (proopiomelanocortin)
- HBB (hemoglobin subunit beta)
- KIR2DL1 (killer cell immunoglobulin like receptor, two Ig domains and long cytoplasmic tail 1)
- MPV17 (mitochondrial inner membrane protein MPV17)
- ALB (albumin)
- SRC (SRC proto-oncogene, non-receptor tyrosine kinase)
- CILK1 (ciliogenesis associated kinase 1)
- DUOX1 (dual oxidase 1)
- HLA-DRB1 (major histocompatibility complex, class II, DR beta 1)
- KLKB1 (kallikrein B1)
